Disease: orofacial cleft 6
Species: Mus musculus
Database: Alliance of Genome Resources disease annotations
Description: An orofacial cleft that has material basis in variation in an enhancer of the IRF6 gene on chromosome 1q32.
Identifier: DOID:0080593
Synonyms: OFC6
Parent terms: is a orofacial cleft; is a autosomal dominant disease
Evidence codes: IEA electronic annotation

Associated genes (1):
- Irf6 (interferon regulatory factor 6): implicated via orthology, IEA based on IRF6 (Hsa)
